Set: PMC9088131-13073 2022 1051 MOESM2 ESM.xlsx-Dura Fibro PC-GO BP Regulation Of Cell Death ID1 THBS1 FOS Cellular Response To TGFB Stimulus ID1 UBC COL1A1 FOS
Species: Homo sapiens
Database: Enrichr library Rummagene transcription factors
Study: PMC9088131
Set type: gene sets mined from supplementary tables of open-access papers
Resource: https://rummagene.com/

Genes (28):
- ADAMTS1 (ADAM metallopeptidase with thrombospondin type 1 motif 1)
- ADM (adrenomedullin)
- BTG2 (BTG anti-proliferation factor 2)
- CCN2 (cellular communication network factor 2)
- COL1A1 (collagen type I alpha 1 chain)
- COL1A2 (collagen type I alpha 2 chain)
- COL8A1 (collagen type VIII alpha 1 chain)
- DNAJB1 (DnaJ heat shock protein family (Hsp40) member B1)
- FOS (Fos proto-oncogene, AP-1 transcription factor subunit)
- FOSB (FosB proto-oncogene, AP-1 transcription factor subunit)
- GADD45B (growth arrest and DNA damage inducible beta)
- GADD45G (growth arrest and DNA damage inducible gamma)
- GLUL (glutamate-ammonia ligase)
- HERPUD1 (homocysteine inducible ER protein with ubiquitin like domain 1)
- HSPA1A (heat shock protein family A (Hsp70) member 1A)
- HSPA1B (heat shock protein family A (Hsp70) member 1B)
- ID1 (inhibitor of DNA binding 1)
- ID3 (inhibitor of DNA binding 3)
- JUNB (JunB proto-oncogene, AP-1 transcription factor subunit)
- KLF10 (KLF transcription factor 10)
- LIMA1 (LIM domain and actin binding 1)
- NFKBIZ (NFKB inhibitor zeta)
- RGS16 (regulator of G protein signaling 16)
- RRAD (RRAD, Ras related glycolysis inhibitor and calcium channel regulator)
- THBS1 (thrombospondin 1)
- TSC22D1 (TSC22 domain family member 1)
- UBC (ubiquitin C)
- ZFP36 (ZFP36 zinc finger CCCH-type)
